Mesenchymal stromal cell, Muscle
Mus musculus, CellMarker 2.0

Cell Ontology: CL:2000061
Papers: Transcriptional landscape of myogenesis from human pluripotent stem cells reveals a key role of TWIST1 in maintenance of skeletal muscle progenitors. eLife 2020 (PMID 32011235)
Tissue: Muscle
Condition: normal

Marker genes (1):
- CD271: experiment (PMID 32011235)
